Organism: Mus musculus
Source: miEAA, GO Annotations indirect mature

microRNAs (16):
mmu-miR-10a-5p, mmu-miR-10b-5p, mmu-miR-1192, mmu-miR-296-3p, mmu-miR-339-5p, mmu-miR-344d-3p, mmu-miR-344e-3p, mmu-miR-361-5p, mmu-miR-410-3p, mmu-miR-466b-3p, mmu-miR-466c-3p, mmu-miR-466p-3p, mmu-miR-495-3p, mmu-miR-5098, mmu-miR-5113, mmu-miR-706

microRNA set: mitochondrial promoter sequence-specific DNA binding (GO:0001018)
